Organism: Mus musculus
Source: Gene Ontology annotations
Aspect: molecular function
Evidence codes: IDA direct assay

Genes annotated directly (1):
- Slc32a1 (solute carrier family 32 (GABA vesicular transporter), member 1): enables, IDA PMID:16701208; IDA PMID:26912364

GO term: glycine:proton antiporter activity
Enables the transfer of a solute or solutes from one side of a membrane to the other according to the reaction: glycine(out) + H+(in) = glycine(in) + H+(out).
Identifier: GO:0140799
Parent terms: is a proton transmembrane transporter activity; is a glycine transmembrane transporter activity; is a amino acid:monoatomic cation antiporter activity
